hsa-miR-3126-3p
Homo sapiens, Harmonizome dataset TargetScan Predicted Conserved microRNA Targets

Link: http://www.targetscan.org/cgi-bin/targetscan/vert_70/targetscan.cgi?mirg=hsa-miR-3126-3p
Set type: microRNA
Association: target gene-microRNA associations predicted using conserved miRNA seed sequences
Measurement: association by computational motif search

Genes (135):
RAB6B, KLC1, MRGBP, ESX1, SLC7A14, DENND4A, EML5, CDH11, TGFB2, DYNC1I1, ZBTB3, BAG4, ABRAXAS1, TMEM74, MAP3K2, ARHGEF25, PPP1R12A, WWTR1, ECE1, SPTLC2, SKAP2, NBEA, HOXB4, PGF, EIF2S1,
CCNQ, IL11, CBX5, BPTF, M6PR, IGSF11, DCLK1, DLEU7, PTPN14, KCNN3, YY1, SLC26A7, NTRK2, NF1, RDH11, FGF9, SENP3, ATP1B4, SUV39H1, NCAM2, RIOK3, DCUN1D3, GAPT, PAN2, SLC7A11,
KLF7, ZYG11B, ASIC2, RABGAP1, MAP2, EGFL8, SEPTIN8, NRP2, CDYL2, CDC27, CNOT2, TPD52, ELOA, PAGR1, SLC12A6, MSRB3, MIDEAS, HSPB6, RSBN1L, PAG1, NT5DC3, CNTNAP2, FZD5, DACT3, RSKR,
FBXO33, C1QTNF7, RASL10B, PBOV1, CDC42EP4, REPS2, DISP2, COL4A3, TXNRD2, ZNF646, CILK1, UNC5C, RALBP1, RPS6KA3, NPTXR, AAK1, SOS1, LTBP2, PGR, PRRC2B, GPR137, FGF14, CASK, DGCR8, ANP32E,
AMOTL2, LOXL4, NOL4L, RORA, CTIF, ETS1, PTPN7, TMEM245, RNASE13, ZFYVE16, SPRING1, USP47, POU2AF1, BHLHE41, TBKBP1, SYNCRIP, EVI5, FYRD1, CHD2, NIPA1, KLHL3, TRPM7, KCMF1, STX3, LPP,
DLG2, AFF2, ST8SIA3, STRN, MEF2D, TRABD2B, CCDC97, ATG7, NXPH3, NUFIP2
